Transcription factor: KLF9 (KLF transcription factor 9)
Species: Homo sapiens
Database: ChEA3 tissue library, hematopoietic
Content: genes co-expressed with the factor in samples of this tissue

Co-expressed genes (300):
WBP1LP1, RP11-210K20.6, RP13-122B23.9, ENPP7P10, MPZL2, RP11-331H13.1, DEFB109D, HMGB3P20, CUL9, DEFB109A, BIRC7, ADAM9, RP11-312B18.1, RP11-91I11.1, CALCB, ZNF823, PER1, RP11-345I18.6, CCNHP1, RP11-540B6.2, KLF13, CD164, SETBP1, VSIG10L, PXDC1,
ZNF618, MED7, RP11-618K16.4, TSC22D3, KAT8, ATG4A, ZNF564, KLHL8, CLK3P2, SNX18P7, OR13Z3P, RBBP4P2, ALOX12, SLC2A3, RP11-520B13.8, RPS6P16, NXPE3, CTD-3141N22.1, CFAP77, PURB, DTX3, JDP2, TAMALIN, SAP30, GLULP5,
ABHD13, TFE3, RPSAP42, AC096921.2, TXNIP, TMEM86A, BBC3, FAM124B, SSPN, H1-0, DZIP3, NDUFA5P12, RP11-435F17.3, H3P12, BCL6, ERFE, CASKP1, CSRNP1, TPTE2, NCBP2, RP11-420J11.1, MCL1, NBEAP3, PTP4A1, DNAL4,
RPL23AP38, SKI, MORC3, CLP1, BNIP2, KLF10, PIM3, RP11-384C12.1, RP11-3L10.3, PLLP, SPTB, CCNL1, CPEB4, NFX1, ENKUR, ARL8A, ISCU, OXGR1, TNFAIP3, IRS2, AHR, TM4SF1, RAP1GAP, RHOB, FURIN,
CDKN1B, H1-5, GABARAPL1, KLF6, H4C6, PPP1R15A, RPL30P5, SLC36A1, RP11-356O24.1, RP11-2G17.1, RP11-325K19.2, CTDSP2, RP11-395G17.1, GRINA, NRSN1, FOSL2, H4C4, ALDOAP1, RAPH1, MIDN, H4C13, H1-3, H3C12, HECTD4, PTGER4,
H2BC27P, SLC25A21, RP11-332G1.1, AREG, ELF1, SLC30A1, DENND11, CLDN15, H4C1, RP11-575G13.2, KIFC2, RNF212B, CHRNE, NFIL3, ZFAND5, CCDC71L, DNAJC4, TLR2, FGFR1OP2, AHNAK, KHNYN, RP11-255A11.4, PLEKHM2, EIF4A2, H1-6,
MAPK7, PELI1, ATP2B1, S100A10, DPRXP3, JUNB, PHF3, TMEM127, ZC3H12A, SEL1L, RP11-325O24.1, ANKRD18B, UBQLN1, UBC, SACK1A, KLF2, SMAD3, VEGFA, SLC12A7, RP11-73M18.11, IFFO2, HDX, CTA-963H5.5, MAPKAPK2, LXN,
FBRS, CTTN, OR2L13, H2BC9, GAS2L1, SLC25A37, PLK3, MATN1, STX11, TRAK2, MAPK3, CREG1, ATAT1, RP11-1212A22.1, BCL3, H1-10, RANBP6, CTD-2054H24.1, HMGN2P3, NAP1L3, CHMP4B, ZYG11AP1, DDIT4, AC007618.3, GBP2,
H4C11, TNFRSF10B, EHBP1L1, GCNT1, TRIB1, SPTA1, ARG2, RARA, STK11, RPL23AP1, BACH1, IL13RA1, WDR74, HMGB1P35, RPS12P2, PTRH2, RP11-730G20.2, KSR1, ZFP36, FOXO3, MAP2K1, NUDT4, RP11-2C24.5, NFKBIZ, HSPD1P18,
CITED2, CARMIL1, H3C7, ZNF706, CXorf38, PKD1P5, TP53TG3E, ACAP3, ZNF514, ATF4, IRAK3, TPT1, ZDHHC7, AMBRA1, GAS7, BHLHE40, ETS2, ZDHHC20, DLG4, WWC3, PPP1R15B, PNPLA2, GASK1B, LUZP1, BTG1,
HNRNPA1P25, MICAL2, CIC, FMNL1, H2BC10, KLF4, H1-2, NEK3, NUDT4B, NUDT4P2, TPPP, AP000769.1, OTUD1, HS3ST3A1, PPEF2, ARL4A, NDRG1, AKAP11, TUBB3P1, CD36, ATXN1L, RP1-6P5.2, NDN, MTURN, GRPEL1,
RPL12P47, FEM1C, MTMR10, SGK1, CLCN3, PBX2, ELF4, PHYH, EPB41, SYN1, H2AC4, SDCBPP3, TPPP3, AC017083.2, OR2C3, RPL19P14, ANK1, HSF1, UPP1, JUN, SLC2A1, EMP1, MST1, KRAS, PREX1
